GLI4 (GLI family zinc finger 4)
Homo sapiens, ChEA3 tissue library, all tissues

Content: genes co-expressed with the factor in samples of this tissue

Co-expressed genes (300):
RTEL1-TNFRSF6B HDAC10 RECQL4 DMPK CSNK1D FZR1 TIGD5 ZNF276 ZNF446 LZTR1 RAB11FIP3 OR6L2P WFIKKN1 CIMAP1B E4F1 ARHGDIA ACP4 EME2 LRRC24 JMJD8 DUS1L FSCN2 RCE1 MSLNL KAZALD1
AJM1 GGCX MROH1 P2RY11 DNASE1L2 MCRIP2 NTN3 ZNF646 GGA3 CIMAP1A PEX39 IFFO1 SPSB2 MAP3K12 RNF224 LENEP TMEM259 SLC33A2 NSUN5P1 KIFC2 HAGHL TAS1R3 AC004980.7 RHOT2 PTOV1
ARHGAP39 B3GALT4 MZF1 ZNF79 CPSF1 ZNF324 LRFN4 FASTK RNF225 TRIM41 CTU2 CFAP410 GPAA1 TMEM184A ANAPC2 RABL6 MAN2C1 MAPK15 LRRC14 LENG8 MCCD1 CCDC57 SNRNP70 SELENOO CTB-60B18.10
ACADVL MC1R ANTKMT HEXIM1 CUL9 FAAP100 SH2B1 SH3GLB2 MAPK8IP3 FOXD4L4 FBXL6 ZNF865 SLC38A10 PPP1R12C BEST1 RXFP4 SLC34A3 TUBGCP6 CACTIN TAF1C CPTP ZSWIM4 ZBTB45 SCRIB GPR179
PARP10 HGS PPP1R16A C8orf82 ARRDC1 RAB26 RHPN1 ZMIZ2 HSD17B1P1 ARFGAP2 SGSM2 BTBD2 COX20 METRN SLC25A10 ACAP3 PAQR4 INTS1 CLASRP BRAT1 SPATA25 MLST8 CAMTA2 DCAF15 MIB2
DNAAF8 TNK2 SYMPK ZFTRAF1 SBF1 RP11-514P8.6 ZNF692 MED16 CGB7 KMT2B STK11 IRF3 DPP7 SGSH TAF6L TMC5 OPLAH MFSD12 AC145212.2 MAFK RNF40 CIC SETD1A ZNF580 TRAPPC14
ARHGEF18 RP11-69H7.2 SF3A2 TNRC18 HSF1 PRR12 IDUA WASH6P MOGS LMF2 SLC27A1 ST3GAL2 ATN1 TRABD GRK6 WASH2P WDR24 ARFGAP1 INTS11 DOHH GSTT1 SLC9A5 INPPL1 RAB40C AMH
DBNL REXO1 EML3 MED15 NPEPL1 OGFR VPS9D1 FBRSL1 TMEM120B CSNK1G2 ZBTB12 PILRB ERF SBNO2 TEPSIN NOXA1 TAOK2 PIGQ FREY1 INPP5E CNOT3 LRCH4 KAT2A BRICD5 TSC2
DGKQ SIN3B TYMP AMDHD2 SCAF1 TYK2 TMEM129 PNPLA7 ABCA7 ADAMTS10 ZNF316 ZNF629 ZDHHC8 CBFA2T2 ARHGEF1 SAP25 ENGASE NRBP2 P2RX2 KRT87P DGKZ CLCN7 PCNX3 PLCH2 TEDC2
PFKL AC006014.8 PRSS53 WDR6 ATXN2L CDK10 CDC37 TTLL3 MED25 AKT1 ZNHIT2 MST1 ARSA SRRM2 FBRS SLFNL1 MBD3 MAMDC4 PPP6R1 SHARPIN NDOR1 PPP6R2 GIPC3 SPPL2B MBD6
DVL2 SPSB3 RGL2 SLC2A4RG FBXW5 TMPRSS9 ATP13A1 CIRBP DNM2 MLLT6 LTBP3 PRR25 PTGER1 CAPN15 POLRMT GNB2 EPN1 KRT8P29 INO80E ULK1 CICP14 SPATA2L SLC12A9 ARHGAP4 ZSWIM8
GLIS2 PYCR3 TBL3 FHOD1 NLRX1 LRWD1 PIEZO1 PACS1 AKT1S1 MAN1B1 CDT1 TBR1 RARA SPTBN5 CICP16 AP5Z1 TNS2 FOXD4L3 DOT1L ABHD17A LRRC45 CTDSP1 PPP1R35 MEN1 UFSP1
